Organism: Homo sapiens
Source: ChEA3 tissue library, brain
Content: genes co-expressed with the factor in samples of this tissue

Co-expressed genes (300):
RP11-457P14.6, RP11-125O5.2, RP11-205M3.1, CYCSP4, RP11-10L12.1, DISP1, BATF2, RPS3AP23, IL23A, ARIH2P1, RPS6KA1, RPL35P2, FOXD4L1, RP11-208G20.2, FGD1, IFNA10, MAPDA, RP11-49I11.3, CYP19A1, IFNA4, PDX1, ACOT1, GSS, SLCO1B1, CYP4F32P,
PRELID3BP11, IGKV1-39, MTATP6P26, POU4F1, OR10H5, MTCO3P43, IMPDH1P6, OR1D4, MARCHF3, RP11-31H5.1, LZIC, NBPF21P, RP11-328P23.2, VCX, TAX1BP3, RP11-59H7.1, RP1, RP11-719K4.7, UBE2Q2P6, RP11-536C10.10, PSPHP1, THRSP, RP11-715L17.1, RP11-244H3.4, AC024060.1,
CTA-85E5.6, LINC02210, OPN1SW, SSX7, SNX29P1, RPL36AP15, AGMO, RP11-114G11.3, ACTG1P1, ZBED1, ACTB, DMKN, SPNS3, MRPL44, PSMB6, USP17L1, VSX2, RP11-339A11.1, RP11-81H14.3, TMEM143, CH17-258A22.4, AF213884.1, AMN1, RORC, LRP5,
TXNP3, ARSK, ZNF300, OR1D5, AC011933.2, TBX15, SLC61A1, PPP1R10, RP11-169K17.2, BACH2, RP11-849H4.2, SLCO3A1, CTD-2651B20.5, TIGIT, ACOT2, YTHDF1, MMP27, DPAGT1, ZNRF2P1, DMBT1L1, GLG1, FBLN1, PIGT, PRRX2, UNC93B2,
RP11-500M8.7, MTRF1L, AC004824.1, AC004824.2, APH1B, NCAPD2, SURF1, OSR2, MTND4P5, AHCYP7, NSUN2, RBAK-RBAKDN, ELL2P1, IGHV3-33, SEC13P1, ERCC3, RPSAP39, UBA1, RSL24D1P6, LRRC38, UBAP2L, IDI2, HNRNPH1P1, MAPK12, SCAMP3,
CCT3, PTBP1, CTD-3088G3.8, CTC-425K20.1, HIF1AN, TUBB, ARMC1, RP4-631H13.5, DDX11, NOTCH3, AC005534.6, MCL1, RP11-91A18.1, SND1, PRKD2, LETM1, AP3M1, RP11-340I6.4, LCORL, DSE, DIP2C, PSMC4, SLC2A3P4, EEF1G, PTOV1,
CXorf49, CXorf49B, FAM180A, CTD-2302A16.2, PFDN5, IMPG2, RP11-557F20.2, CYCSP2, TACC3, EIF6, INTS11, RP11-346M5.1, HOXD10, C1QTNF7, HPS3, FMO9P, TMSB10P1, KRT8P43, SLC37A2, TRIM28, DBNL, GANAB, RPL36AP40, RP11-390G14.1, SPATA1,
RP11-379K17.5, DECR2, LENEP, SEC16A, NT5DC2, XRCC6, NONO, LGALS17A, HYAL2, RP1-102E24.6, RP11-700F16.2, OR7E86P, AC069368.3, RP11-359P18.5, C2CD3, BOD1P2, ILK, RHOA, HTR1D, CHD4, ADAMTS18, ALG1L12P, CD200, SMTNL1, ATF6B,
SH3PXD2B, UBL7, TXLNGY, CLEC18C, LASP1, EML1, SELENOT, TAF1C, MAPRE1, PRKCSH, IGKV1OR-2, ARID1A, PTPN6, BCAS2P1, RP11-298A10.2, EIF3L, NFKB2, PI4K2B, SLC5A12, CTD-2224J9.7, AC002075.3, PSMA1, FOXL2NB, CTD-2530H12.5, FBXL6,
RPS4XP18, CIBAR2, SMIM3, KRT36, FOXM1, CTC-559E9.9, NMD3P2, LSM2, PGK1, RECQL4, VASH2, SPSB1, ZNF574, TSSK6, RP11-212D19.5, RCC2, SQOR, BAG6, ELOVL6, TBC1D27P, LPAR3, TRIP13, GRHL2, C8G, OTX2,
RAI14, CCNJP1, LDHB, GOLGA2P3Y, AF228730.13, MAGED4B, CTD-2521M24.13, PPIB, AL513523.1, AL513523.2, F10, BAX, C12orf56, CLMB, RAVER1, CENPM, EPGN, FKBP11, HDAC8, CTD-2278I10.6, LRRC56, CFAP144P1, HMGB3P6, SLC39A7, FBXW4P1,
GOLGA8T, COLGALT1, INCENP, EGR1, OR7E126P, RP13-362E11.3, CNOT2, RAB17, SLC25A29, WDR6, DDX39B, GUSB, MSN, COX6CP6, NAT16, PSMB3, SMPX, ENGASE, MAFB, PFAS, ALDH1B1, TRMT2B, PDIA3, ILF3, DHX57

Transcription factor: ZNF212 (zinc finger protein 212)
